Organism: Mus musculus
Source: Gene Ontology annotations
Aspect: biological process
Evidence codes: IEP expression pattern

Genes annotated directly (1):
- Pdgfrb (platelet derived growth factor receptor, beta polypeptide): involved in, IEP PMID:9693135

Further genes annotated to more specific terms (2):
- Cd34 (CD34 antigen)
- Pdgfb (platelet derived growth factor subunit B)

GO term: metanephric glomerular mesangium development
The process whose specific outcome is the progression of the metanephric glomerular mesangium over time, from its formation to the mature structure. The metanephric glomerular mesangium is the thin membrane connective tissue composed of mesangial cells in the metanephros, which helps to support the capillary loops in a renal glomerulus.
Identifier: GO:0072223
Parent terms: is a glomerular mesangium development; part of metanephric glomerulus vasculature development
Child terms with annotated genes: metanephric glomerular mesangial cell differentiation (2); metanephric glomerular mesangial cell proliferation involved in metanephros development (2)
